Organism: Homo sapiens
Source: miEAA, NPInter precursor

microRNAs (1):
- hsa-mir-320a

microRNA set: MIRLET7DHG
